# AT5G52660 (part 1 of 2)

Organism: Arabidopsis thaliana
Source: AGRIS AtRegNet

DAP-seq targets, PMID 27203113 (3276):
DND1, AT2G17860, AT4G23500, AT5G46020, AT1G58010, AT1G05550, ATMAK3, PAB4, MPK15, emb2746, AT2G07520, AT3G14030, VGDH1, AT5G43105, PR-1-LIKE, AT2G23950, AT1G35760, AT5G05965, AT4G24644, VPS28-2, AT1G56270, SEX1, AT4G14780, AT3G10780, AT4G04960,
PSK4, AMSH1, AT2G40480, AT1G74490, AT3G22980, AT5G27850, ATPD, AT2G06235, AT4G05060, Cand1, IDH1, AT5G23035, AT1G43005, KNAT5, UGT73C1, AT2G27535, AT4G33480, AT5G42640, MLO3, IMPA-8, MIR169j, AT3G27321, TUB8, BGAL7, AT1G22120,
WIP3, TS1, AT1G36495, AT3G62320, AT1G32030, AT5G03920, ADS1, AT2G39640, AT3G61389, AT3G15750, WRKY10, AT5G42000, AT2G34890, ICME-LIKE2, AT5G65500, AT3G45242, BGAL5, TMK1, AT3G26610, AT2G06875, AT1G33190, AT1G36500, AT2G03380, AT3G43833, AT2G19360,
AT2G17723, AT1G27530, AT2G24870, AT5G28295, ERMO2, AT5G44565, AT3G49710, AGD2, AT5G26830, CYP89A6, AT1G43777, AT1G70420, AT5G41380, AT5G65340, AT4G03680, HA2, AT4G05510, AT5G24390, AT2G28090, SRP3, SYP72, CRF10, ARL2, AT2G16140, AT2G38090,
AT4G10160, AT2G42460, AT5G40130, AT4G37240, MAN5, AT5G07640, AT1G56418, AT2G22210, RTV1, AT5G45690, AT4G24420, AT3G26800, MTO1, AT1G61095, CNGC3, AT5G23890, AT4G22770, SAB, AT1G17545, AT1G31550, TKPR2, AT3G20590, SADHU3-1, AT2G12083, WRKY48,
TRM27, RVE2, AT2G41415, AT1G36927, RABG3d, AT1G19370, AT1G22430, AT4G35070, MIOX4, AT3G42380, AT1G33600, PECT1, ORA47, AT5G37950, AT3G22850, AT3G29762, AT4G39380, AT3G45990, AT4G36500, AT5G25102, SEC6, LCR3, LIS, AT1G19840, MCM2,
AT2G34835, AT5G46560, CPZ, MYB66, SMAP2, SUVH7, AT1G01471, AT5G13210, AT5G18540, LHCB4.3, TFIIB, SnRK1.3, AT5G39560, AT2G19146, NIMIN1, AT1G49560, AT1G42460, TIP2, BGLU27, AT3G24840, AT2G42835, AT5G52690, AT1G33440, WAT1, AUX1,
ACR8, AT1G20640, SNRK2.9, DCF, RAP2.6, LHCB2.1, AT4G34330, AT1G13609, PHE1, AT2G07320, AT1G21010, AT5G33380, MYB68, AT3G30843, AT4G21213, MLO12, AT5G13950, AT5G39240, AT4G19400, LPAT4, AT5G55410, IDD14, AT2G30220, AT3G61185, PP2-A12,
AT2G30820, AAR3, AT2G18323, ABCG33, ALDH10A9, AT5G12270, AT1G55450, HA1, AT5G42220, AT2G15270, EMB2765, AT1G19230, AT2G05350, AT4G22110, CAM7, AT1G63100, AT5G40180, AT3G48745, XTH20, NHL3, AT4G10695, BSK2, AT1G69130, AT2G25185, AT5G52901,
AT1G26620, LOV1, AT5G64120, AT3G45210, AT5G60750, AT3G30690, EXPA12, AT1G52610, CTF7, MYB105, CLE20, PUX1, CYP71B12, NCED4, AT1G62835, MIRO2, MIR832, AT1G03720, AT5G27700, SCRL6, AT4G08872, CPUORF47, AT5G65305, AT2G23820, AT2G25690,
AT1G64180, AT1G07040, emb2386, DOF4.7, GONST2, AT5G57150, AT1G48750, RBP47A, AT4G26670, AT1G19170, AT5G28237, AT3G61962, PUM11, AT5G41830, AT4G23030, AT3G32164, AT1G54410, AT3G43730, SGR9, FAB1C, AT4G17900, AT2G25450, HB-7, AT3G53668, AT1G31072,
AT5G66440, AT5G58900, AT5G32690, TIC, AT2G44820, AT2G06541, HDG8, AT2G25730, AT1G49980, HB23, AT4G28815, WRKY14, AT2G28085, AT3G44710, UBP20, FH4, AT1G22180, AGL17, CYP71B38, AT2G24205, AT1G36360, AGL12, AT3G15440, ERF15, FAR5,
AT5G03930, KNAT6, TCP17, AT2G29800, AT2G16680, AT1G78500, AT5G04460, ARGAH1, NAC099, AT5G26610, AT1G37120, AT5G15190, BBX29, AT3G49550, MKK10, AT5G57340, AT5G09710, AT2G41960, AT5G31685, AT1G22440, AT3G28200, AT1G62010, NIT3, AT4G30760, BIG,
FYD, VGT1, AT3G42250, WOX11, AT1G71320, BBX8, AT5G23850, AT3G20010, AGL6, MYB119, AT5G46600, AT1G36140, AT1G30945, Cand8, AT2G45850, AT3G24510, NHL8, SGT1B, AT1G51910, AT4G20310, AT5G35405, AT3G20450, AGL20, AT4G08960, PLDP2,
AT1G36305, AT3G19500, BRI1, AT2G11420, NF-YC7, AT1G30200, AT4G07425, UMAMIT47, AT3G05937, AT2G26800, LOG1, GLL22, ALD1, AT4G10500, PAO5, AT4G35080, AT3G47610, AT1G73480, AT5G49015, AT1G07050, AT1G25550, AT1G34750, AT1G63720, HSC70-1, AT2G31370,
AT3G61370, ELP, AT5G19810, MEE14, iqd15, AT5G49138, HB6, HBI1, AT5G11325, RAV1, AT5G09445, AT4G09890, AT4G14740, MIR164b, AT2G33620, SMO2-1, LBD18, AT1G26930, AT2G41170, MIR836, SSP, CYP707A1, AT3G06000, AT4G01530, AT3G01230,
OLI2, AT1G66090, MIR393a, AT2G28780, AT1G65985, AT5G26290, AT5G56200, sks18, GBF1, AT4G00920, CSLG2, AT4G34760, AT3G28310, CYP96A4, FAH1, AT4G03420, AT1G01490, AT1G26920, OFP13, AT3G21481, AT4G03610, AT1G66620, AT2G35260, AT1G51350, AT2G07770,
AT4G35837, HIPP21, AT5G19015, AT3G45800, AT5G41420, AT3G45260, LOH2, AT5G51570, AT5G58810, AT1G19040, AT1G75210, SKOR, AT1G17665, AT3G22345, CYP71A15, AT4G19550, SUT4, AT1G51040, NAC019, SHA1, AT3G18840, AT4G16146, UGT72E1, CYP94D1, AT5G46130,
DRP3B, AT4G07583, AT1G50730, AT5G42610, PDIL5-3, CRK39, XBAT35, AT4G04580, CBF1, PIP1;4, AT5G50170, ROPGEF11, AT1G31772, AT1G76210, AT5G43830, AT2G14840, AT1G77200, BBX13, AT2G09860, SAMC1, MIR165a, ETR2, ABCG11, MYB122, AT2G22750,
AT3G43546, AT5G10625, ZAP1, AT1G51020, AT3G18145, PRA1.B2, AT4G27654, SPS1F, AT4G12070, AT2G22942, DIN10, MAKR1, LOG3, AT5G51790, AT3G30388, AT5G52450, AT2G17760, AT5G56060, AT1G09920, AT3G21980, CHX26, AT5G45350, AT1G47540, AT3G28715, TCP14,
AT2G30060, AT2G10537, AT5G18990, SUMM2, HDG11, NIP4;2, AT5G04550, AT2G45020, COBL2, NRT1.7, AT2G27950, AT1G67950, AT1G31990, AT2G42660, AT5G16567, AT1G80850, AT2G43640, SBT4.13, AT5G42250, CAT3, TCP1, AT4G36640, YAK1, AT1G29360, CIPK7,
ArRABA1h, AT5G09630, AT1G47680, GSTU27, AT3G28010, AT5G03660, ALG10, AT3G13120, AT3G26539, AT5G48270, LEJ1, AT4G33980, AT5G28937, AT1G09710, AT5G15725, AT4G16141, PDF2, AT1G08035, AT1G20820, AT5G39540, AT5G63500, AT3G45670, CYP78A5, AT4G36820, AT1G64290,
AT4G09462, AT2G37050, SMG7, STOP1, UPP, MMH-1, sks5, AT2G29995, AT1G49460, RIC5, AT2G24696, AT2G23093, AT4G23040, WAVE5, ARA6, AT5G44820, AT2G33830, AT3G50580, bHLH121, AT3G28220, WRKY7, ALDH12A1, AT5G07670, AT4G28181, SWEET3,
AT1G21830, TMT2, AT2G06940, AT4G22235, AT2G15250, AT5G17460, AT1G33770, RBP47B, AT3G52870, XTH28, AT1G25300, AT5G45230, IRT1, AT3G57680, AT1G56400, AT3G44091, AT1G50140, AT5G55856, AT3G42810, ERF6, GSR2, AT1G35040, AT4G16490, PCN, CLE19,
STRS1, AT5G22780, AT3G28800, AT5G38510, AT2G43445, AT1G42430, AT2G37950, AT2G23672, AT4G08876, AT2G05700, GDU5, UGP2, AT2G30720, AT1G44094, AT4G04957, SHV2, AT4G35160, AT1G23037, AT5G47020, WLIM1, CMPG2, AT1G20100, MIF3, AT3G05080, AT4G22440,
AT4G00130, AT3G44980, COR27, AT4G30670, AT2G17055, AT5G16100, AT1G47340, AT1G56610, AT1G75600, AT1G17930, FTRA1, CID9, AT5G03030, AT2G15440, AGL79, AT4G31330, NTL8, AT1G46192, AT2G19140, AT1G61260, scpl38, AT2G46580, AT3G16560, BOR1, BT1,
AT4G25980, TES, AT1G11145, TPS21, AT1G45140, AT3G62350, PHT1;6, RAP2.10, IGPD, AT1G48330, AT1G17940, AT3G29570, AT4G22060, AT5G62865, AT2G05050, NAC012, SUR1, SRS7, AT5G42190, ORP2A, BNQ2, AT1G35990, NCED5, AZI1, LBO1,
ASG1, AT4G08145, LBD35, AT4G16748, AT5G17500, SULTR1;1, AT2G46560, LAC12, AT2G37880, SKS6, MCM6, AT1G75140, CYP79B2, LETM1, AT3G10460, AT1G04570, PSKR1, AGL80, TRM33, BGL2, AT1G58602, AT2G21640, AT4G17098, AT2G25970, AT5G28150,
CCB4, TADA, AT5G04710, AT2G37478, AT3G30849, AT5G46530, AT2G13510, RLT2, GASA5, AT5G33715, AT5G38192, AT1G08440, AT5G07800, AT1G70790, AT4G36460, AGL72, AT1G61900, AT2G47870, WRKY42, BGLU28, XK-2, AT4G01671, AT2G40290, AT1G12230, AIB,
AT5G24100, AT5G35425, AT5G40270, AT1G16840, MCM5, AT3G07830, AT4G37440, AT3G45275, AT2G27500, AT3G19085, PPX2, AT3G13610, AT5G46595, AT1G44224, ZAT11, AT5G51390, AT2G14843, PEL1, PGSIP8, AT3G13225, STP14, NAC014, ABI5, AT1G48490, AT1G57710,
AT1G58055, AT4G13790, AT3G20705, AT2G34700, AT5G36280, AT1G48820, CBP20, CYP735A1, AT4G34920, XTH31, AT3G17110, AT4G39280, CYP96A10, VFB1, AT1G73390, GH9B6, AT1G21323, AT3G33055, JAL34, AT3G45690, MIR164c, AT5G41730, AT1G69160, AT5G02220, GALT1,
ACR5, AT3G42200, AT2G39920, AT2G27260, AT3G19360, ELF5, RAP2.2, GAMT2, LCR46, AT2G37610, AT4G38860, ARI3, EMB3111, AT3G28940, HMGB3, AT5G25430, CIPK20, AT1G48550, MYBL2, NHL2, MMT, RPA70D, AUF2, AMT2, AT2G34810,
AT5G15040, EB1a, AT2G16005, CDS1, AT1G61830, CASP3, EDA12, AT4G39020, AT5G35073, AT1G20920, AT1G56300, AT3G62907, AT2G11850, AT4G32060, AT5G01225, TOC1, MAA3, GID1C, AT4G26225, AT4G12580, AT4G12140, AT4G14250, AT5G28056, AT3G04540, AT2G02620,
LAX2, AT4G13060, AT1G76590, IPT2, AT2G26360, ASL5, AT1G63410, AT4G05594, XIP1, FBD1, AT1G58320, AT1G54095, AT4G16150, PP2-A13, AT1G69650, MAP1C, AT1G62410, AT5G60840, GL22, AT5G46510, AT3G30803, IAA16, AT2G22730, AT1G22610, AT5G45085,
SK1, AT5G49420, AT5G65850, LZF1, AO1, GGPS1, AT2G32000, AT4G35120, AT5G53940, AT4G12820, AT2G26030, ATHAL3B, CRY2, AT3G29635, RALFL29, AT5G17840, MIR397b, AT5G17725, TBL41, AT5G01110, XBAT31, AT1G62880, AT3G44610, CRCK3, AOS,
AT4G16610, ABCD1, EBS1, AT2G01008, AT2G34010, AT1G66310, AT5G58660, MIR167d, SERK4, COL9, AT4G13040, AT1G22767, AT2G19530, AT1G56640, AT5G03020, UMAMIT12, AT4G18465, MYB3R-3, AT2G24750, MMZ3, AT5G43420, AT5G13250, MMZ1, PER4, AT5G28560,
AT4G05070, AT3G43750, RCI2A, AT5G59100, AT5G37360, RPS1, AT5G02690, AT5G39840, UMAMIT43-psi, AT1G33950, AT2G06090, AT1G36060, AT2G28570, AT3G43420, PPD5, AT1G69800, AT4G17810, AGD5, ATS3, AT2G16505, AT1G36320, AT4G04632, AT2G38390, ALY1, AT4G19930,
PFK7, AT2G17110, AT2G37070, AT3G33058, BPC1, AT3G42410, CIPK1, LHB1B1, AT1G42960, AT4G26820, AT5G41130, AT2G05590, AT5G44380, AT1G73940, PEN3, AT5G60710, AT4G08874, AT5G28535, CYP71B35, PAP19, TDR1, AT5G61140, ATL15, OFP7, AT4G11000,
LYK4, MIR319c, BGLU31, AT3G25182, HIPP25, AT4G32295, AT1G44835, AT3G32260, AT2G18196, AT3G43583, AT1G58561, NUA, AT5G06610, AT5G56865, AT5G28235, scpl48, MYB78, AT5G37890, AT4G13500, AT5G39245, AT3G29634, BCP1, CYP72A14, AT2G19980, AT1G60890,
WRKY62, CLE43, HSFA6B, GSTF9, YAB5, MEE55, UTR1, PLA-I{beta]2, AT1G56390, AT1G56612, SRT1, AT1G15560, AT2G24170, UBC8, NAPRT2, AT1G66235, AT5G33075, ZW18, MIR156d, AT1G07470, CYP71B11, WAG1, AT1G19900, AT4G03740, ERD3,
EXL5, AT4G16240, AT2G14590, AT3G63233, AT5G44310, MYB30, AT2G19320, MIR172b, AT2G28510, FAR1, AT1G35900, AT4G21240, AT3G17340, AT3G25630, MYB92, AT1G10040, AT3G56720, TAG1, AT3G55573, HSFA8, AT1G43940, AT5G18490, LHT2, AT1G24220, AT1G32928,
AT4G31130, AT5G35605, TBL33, LCR42, CYP706A6, AT1G77090, CESA6, AT2G05800, AT1G60580, AT2G28330, AT2G05690, MYB59, FT, AT5G04347, AT4G10620, AT4G29950, AT3G22710, AT3G31373, AT1G75190, AT3G10035, AT5G58370, AT5G44585, PID, DOF4.3, AT3G50120,
MSRB7, AT3G42445, WRKY31, NAC007, HTR12, AT1G61667, AG, GLYI8, AT5G61620, AT4G13100, RAC2, UGT78D3, AT4G30350, AT3G20610, AT2G32520, LARP6c, CRY1, AS1, VIP5, AT2G04220, AT2G31540, AT3G26486, FMA, AT2G21120, AT1G49790,
AT5G42310, AT3G26612, AT1G22230, RVE1, AT4G23110, AT4G15390, AT4G19500, AT4G12065, AT1G23724, AT3G61500, AT5G67340, HHP4, CUC3, AT3G51660, LCR37, AT5G64395, AT5G52882, AT3G28915, AT3G06620, CPSRP54, bHLH071, ORP1B, AT1G53050, AT3G31909, AT1G71700,
AT5G53140, AT1G20070, AT4G31270, WNK9, CYP722A1, AT4G32800, LYK3, AT4G36550, MSL3, AGP31, AT3G57370, PCR1, AT5G39250, AT1G43660, AT5G48510, LEA14, ATCSLB05, CYP94D2, LHCA4, AT1G08125, FZR2, AT5G46720, AT1G32360, AT5G50130, AT2G33350,
AT5G50175, AT1G53282, AT1G73760, AT1G60070, AT1G43845, HCC1, ML5, AT1G69190, AT3G42924, HVA22E, AT2G18220, PLA2A, AT5G36090, WRKY61, AT1G65200, AT2G29240, AT5G18407, AT3G22968, AT2G16000, MYB99, AT2G37975, AT3G58080, AT1G71000, SFH3, AT4G00315,
NOL, AT4G08035, CML43, AT3G42970, NLP7, MSRB6, ASA1, RING, AT4G07662, AT5G34870, DD46, MTM2, ARR4, AT1G67700, AT3G05170, AT3G30416, AT4G11180, MIR773a, COPT2, AT1G13360, AT1G02760, ARF17, CYP79B3, AFP3, NIA2,
AT3G24535, AT1G56210, AT1G50870, GSL05, MYB81, AT4G22870, REV, TGA10, AT1G49580, AT1G58007, AT1G43387, LECRKA4.2, AT1G33940, AT1G42470, CCD8, AT5G46950, EME1B, AT4G31620, AT4G33940, AT1G59833, AT2G15010, AT5G63190, AILP1, AT3G28918, AT5G47928,
AT5G14360, AT5G49465, RBL2, MYB305, RL6, PHT1;8, AT4G10370, AT5G27970, AT1G11362, AT2G16270, CXXS1, AT1G71695, RGP1, AT1G13720, AT2G14550, AT2G35250, AT1G10690, AT3G31380, AT1G36010, scpl21, AT2G44660, PANK2, LUP1, AT1G77145, AT3G43270,
AT5G64400, JMT, NCED2, AT4G19510, NRPD2B, AT4G01090, AT4G17140, AT5G03640, AT3G46270, AT2G34270, AT2G40350, AT2G22145, AT3G20640, AT5G46060, AT3G43670, RL4, AT3G26910, AT3G27540, AT1G67328, FAD3, CEJ1, GDU1, UGT80B1, MIR780, SCPL11,
AT2G27080, HCF136, AT2G37220, AT5G28664, AT5G60680, AT4G38080, AT3G22970, AT4G03920, AT3G60380, NIK2, CRR7, PLA2-BETA, AT1G28510, CINV1, YSL7, AT3G59480, AT4G29440, AT1G21490, AT5G22930, AT3G42115, AT5G42825, ASML2, AT1G35614, AT2G11405, AT5G56430,
AT4G28920, AT1G48100, LBD11, GASA6, AT4G09150, AT5G06400, PS2, PLIM2a, ROT3, AT5G65880, WRKY39, AT2G22720, ABCB28, AT4G08053, AT1G42525, AT4G36770, AT5G53480, AT5G10990, BG3, FRK1, AT3G44215, AT4G07820, AT1G54820, EMB2016, AT4G32290,
AT5G39850, AT1G58420, AT1G51610, AT5G67000, AT1G35700, AT1G56530, CYCH;1, AT2G19130, AT2G36700, AT1G42650, scpl35, CHX10, AT1G64420, AT5G07580, AT1G61160, AT5G29090, PAF2, AT2G08986, PP2-B1, PORB, AT4G18422, AT5G37475, AT1G77660, AT2G01300, ELF4-L3,
SEC3A, AT3G19323, AT3G23085, AT2G21465, NTT, PAR1, TAP46, AT3G62850, XRI1, MLP329, BGLU22, SEU, BETA-VPE, AT2G14878, AVP1, AT1G43150, OTP51, BOP2, ARI7, AT3G24870, AT2G15870, APRR2, DTX35, EXL3, IPT1,
AT5G20000, AT3G04020, CPK4, AT5G52710, VAMP713, LEA3, AT2G32020, AT4G23000, UCP5, JMJD5, AT2G17880, ELP1, AT4G13215, AT1G72960, AT4G08875, LCR43, LSM3B, AT2G10226, AT3G23650, GDU2, BBD1, TCP2, AT3G42430, PDF2.1, AT1G65481,
AT5G26015, AT3G47800, AT5G51740, CLC-C, ROC2, AT1G47410, AT3G31970, AT3G43310, AT1G05250, AT1G70782, AT2G37200, AT3G29738, AT2G12160, DEG7, AT4G18540, AT1G70780, PUM12, GPX2, AT2G02590, AT1G64710, BAG2, AT2G38510, AT1G61850, AT4G36925, CKX2,
DIC3, AT4G34560, AT3G27880, AT5G44730, BON3, PLPB, AT2G10450, AT4G09640, AT3G49070, DEAR3, AT2G44250, AT1G10280, CP29, AT5G35965, AT5G53710, TLP7, AT1G32110, UGT84A3, AT3G08880, AT3G23850, AT5G28830, AT3G30335, AT3G53250, AT5G61865, AT2G15695,
AT4G14103, AT5G35340, AT4G04750, EHD2, SCPL13, AT4G06600, AT1G32090, AT4G05170, FUT3, AT1G30340, AT1G54950, AT1G65352, AT1G52857, PAP7, AT1G30440, PDK, AT5G44830, AT5G26717, AT4G10490, AT3G18230, AT3G57160, ATG8D, LCR73, BEL1, AT3G21140,
AIF1, AT2G46060, AT1G65070, AT1G61490, AT4G39050, BOR5, TKI1, NAC010, AT3G17225, AGL36, AT1G61660, AT4G22790, FD, CIPK25, AT3G26010, AT5G38212, ITPK1, AT4G12290, DA1, AT1G16740, AT1G66460, AT5G67411, AT3G43710, AT4G05230, AT2G07180,
AT5G38030, AT5G22150, AT5G43460, CYP705A13, AT2G04500, AT3G47920, AT3G28780, FAB1B, AT1G68660, RAD51B, AT3G42570, AT1G16350, AT2G16010, P5CS1, AT5G24050, HSFB2A, CSLA02, AT1G62310, AT1G68568, AT2G04100, AT5G45660, AT5G24680, AT1G21670, OFP3, AT3G42450,
PUX4, HVA22A, SUC2, AT3G17261, CLE11, AT5G42420, AT4G34170, AGL102, AT5G40830, SOM, AT3G42460, AT5G56830, AT1G20030, AT5G38350, EMB2816, AT3G49520, AT5G25270, AT2G36410, AT1G13390, LOX5, AT5G43920, AT1G43040, AT3G01360, ASG8, AT2G13470,
AT1G43995, GRF3, AT3G29560, AT1G60590, AT1G38065, PATL1, UCN, AT5G25400, AT4G01130, AT4G30030, MYB61, AT5G49690, CSLG3, SEC8, ERF9, AT2G44175, AT2G22320, AT2G40081, MET1, IDD4, CYC3B, MIR156c, AT1G47930, AT5G45510, AT2G22160,
AT1G76360, AT3G62550, RR24, DML3, SULTR3;1, AT5G40470, IQD27, ATI1, SBE2.1, AT1G35510, UGP1, DREB1A, AT5G44910, AT5G11930, AT1G72090, WRR4, AT5G38960, AT4G26385, AT4G22485, ADF5, AT5G35140, AT5G29026, ATXR6, AT4G12382, CYP72A10,
AT1G27100, AT3G05050, CAK4, AT5G65300, AT5G27330, MIR166a, NST-K1, AT1G53100, GME, WLIM2a, CHL, AT3G30845, BPM6, AT4G08094, AT3G15548, IQD13, AT1G32690, ASL15, AT5G33421, AT5G55270, AT2G45750, PIP5K9, AT3G46630, RCI3, AT5G16610,
YUC10, AT5G57010, CYP88A3, AT3G28400, PLDALPHA2, AT4G35295, AT5G11660, TMT1, ATPI4K ALPHA, AT2G40230, SOB5, AT3G42786, PAP8, AT3G58640, AT2G36690, RD19, AT5G63340, CRK, CSLC12, WRKY41, GGPS4, PGM, BPC3, AT3G29152, AT4G21192,
NDT2, AT4G09987, AT3G14320, EIR1, GTC2, AT5G35910, KCS13, PRP40B, MYB14, AT1G26590, AT1G30250, AT5G37145, AT5G66675, AT5G22890, AT4G28775, AT1G21810, AT4G08945, AT1G17150, AT5G61910, AT5G63230, AT3G44240, AT5G62580, AT5G60553, MSRB5, AT5G33270
